GO term: dermatan 2-sulfotransferase activity
Species: Bos taurus
Database: Gene Ontology annotations
Description: Catalysis of the reaction: dermatan-[core protein] + 3'-phosphoadenylyl-sulfate = [dermatan-sulfate] containing 2-O-sulfo-alpha-L-iduronate + adenosine 3',5'-bisphosphate + H+.
Identifier: GO:0102142
Synonyms: [dermatan sulfate]-L-iduronyl 2-Osulfotransferase activity
Parent terms: is a dermatan sulfotransferase activity
Aspect: molecular function
Evidence codes: IEA electronic annotation

Genes annotated directly (1):
- UST (uronyl 2-sulfotransferase): enables, IEA
